DGIdb Drug Targets 2026
Organism: Homo sapiens
Source: Harmonizome
Sets of proteins targeted by drugs by data aggregation

JAK1, JAK3, JAK2, FLT3 (COMPOUND 18E [PMID: 31670517])
CD70 (ANTI-CD70 ANTIBODY-DDRUG CONJUGATE MDX-1203)
PTGS1, PTGS2 (SALSALATE)
GPR84 (PSB-1584)
GLUL, PSEN1 (E2012)
IDH1 (PREGNENOLONE SULFATE SODIUM)
DYRK3, HIPK2, CSNK2A1, PIM3 (COMPOUND 1A [PMID: 24900749])
EDNRB (ENDOTHELIN-3)
TPCN2 (SG-094)
SSTR1 (DES-AA1,2,5,12,13-[D-TRP8]SRIF)
TOP2A (BETULIN; A pentacyclic triterpenoid that is lupane having a double bond at position 20(29) as well as 3beta-hydroxy and 28-hydroxymethyl substituents. (Chemical Entities of Biological Interest Ontology, CHEBI_3086))
GPR55 (O-ARACHIDONOYL ETHANOLAMINE)
SSTR3, SSTR5, SSTR2 ([111IN]DOTA-BOC-ATE)
EEF2 (LMB-1)
ESR2, PPARD, ESR1 (BAZEDOXIFENE ACETATE)
EEF2K (COMPOUND 34 [PMID: 20189382])
CCKAR, CCKBR (CCK-33)
NMUR1 (COMPOUND 8D [PMID: 24999562])
OCA2 (TENOFOVIR DISOPROXIL PHOSPHATE)
PTPRC (IODINE I 131 APAMISTAMAB)
CHRM5, CHRM4, CHRM2, CHRM3, CHRM1 (NNC 11-1314)
SLC6A4, SLC6A2, IDH1 (PROTRIPTYLINE HYDROCHLORIDE)
PRMT3 (COMPOUND 1 [PMID: 22795084])
GPBAR1 (COMPOUND 77A [PMID: 37639383])
CNR2, CNR1 (BMS-202)
SLC6A3, SLC6A4, SLC6A2 (METHAMPHETAMINE HYDROCHLORIDE)
NR3C1, NFE2L2 (HYDROCORTISONE ACETATE)
MEN1, KMT2A (REVUMENIB SESQUIFUMARATE)
KLK1 (EXAMPLE 131 [WO2009133348])
PRL (DEXAMETHASONE ACETATE, UNSPECIFIED)
